Gene list: GOCC_LYSOSOMAL_PROTON_TRANSPORTING_V_TYPE_ATPASE_COMPLEX
Species: Homo sapiens
Database: MSigDB 2026.2.Hs, GO cellular component
Description: lysosomal proton-transporting V-type ATPase complex
Exact source: GO:0046611

Members (7):
- ATP6V0D1 (ATPase H+ transporting V0 subunit d1)
- ATP6AP1 (ATPase H+ transporting accessory protein 1)
- ATP6V0C (ATPase H+ transporting V0 subunit c)
- ATP6V1E1 (ATPase H+ transporting V1 subunit E1)
- ATP6V1D (ATPase H+ transporting V1 subunit D)
- SPAAR (small regulatory polypeptide of amino acid response)
- ATP6V1A (ATPase H+ transporting V1 subunit A)
